# pigmentation disease

Organism: Xenopus tropicalis
Source: Alliance of Genome Resources disease annotations
Evidence codes: IEA electronic annotation

A skin disease that is characterized by discoloration of the skin.

Associated genes (15):
- ednrb (endothelin receptor type B): implicated via orthology, IEA based on Ednrb (Rno)
- tyrp1 (tyrosinase-related protein 1): implicated via orthology, IEA based on TYRP1 (Hsa)
- mmp9.2 (matrix metallopeptidase 9 gene 2): implicated via orthology, IEA based on MMP9 (Hsa)
- kitlg (KIT ligand): implicated via orthology, IEA based on KITLG (Hsa)
- mc1r (melanocortin 1 receptor): implicated via orthology, IEA based on MC1R (Hsa)
- tyr (tyrosinase): implicated via orthology, IEA based on TYR (Hsa)
- tpcn2 (two pore segment channel 2): implicated via orthology, IEA based on TPCN2 (Hsa)
- slc45a2 (solute carrier family 45 member 2): implicated via orthology, IEA based on SLC45A2 (Hsa)
- oca2 (oculocutaneous albinism II): implicated via orthology, IEA based on OCA2 (Hsa)
- eln1 (tropoelastin 1): marker via orthology, IEA based on ELN (Hsa)
- slc24a4 (solute carrier family 24 member 4): implicated via orthology, IEA based on SLC24A4 (Hsa)
- vdr (vitamin D receptor): implicated via orthology, IEA based on VDR (Hsa)
- herc2 (HECT and RLD domain containing E3 ubiquitin protein ligase 2): implicated via orthology, IEA based on HERC2 (Hsa)
- rab27a (RAB27A, member RAS oncogene family): implicated via orthology, IEA based on RAB27A (Hsa)
- irf4 (interferon regulatory factor 4): implicated via orthology, IEA based on IRF4 (Hsa)

Further genes annotated to more specific terms (121):
abcc3, abcb6, ercc3, bloc1s1, slc2a3, krt61, LOC100485927, nsdhl, LOC100486737, polh, wdfy4, ptpn22, bloc1s2, ddb1, tbc1d4, ercc2, lyst, nlrp12, xpc, cat.3, cacna1f, ctla4, hgf, edn3, hps6,
flna, LOC100491706, braf, hps3, nf1, bloc1s3, gpr143l, dstyk, ercc5, foxd3, kras, rdx, terf2, fgfr2, mitf, celsr1, LOC100135405, slc24a5, tlr2, krt78.9, poglut1, hps1, cast, ncstn, myo5c,
snai2, sox10, mhc2-dab, g6pd, cat, kxd1, raf1, stk11, ptpn11, pola1, mhc2-daa, arx, LOC100493406, ikbkg, ercc1, vps33a, myo5b, pofut1, snapin, dtnbp1, rab38, abcc2, mlph, hps5, mbl2,
bloc1s6, slco1a2, tnf, wdfy3, comt, ccz1b, nsf, adam10, bloc1s5, tgfb1, ap3d1, hps4, esr1, sash1, bloc1s4, dct, ercc4, spred1, hsp70, plcd1, myg1, tp63, c4a, adar, gpr143,
cxcr4, ltv1, slc7a11, ercc6, xpa, lrmda, rabggta, LOC108644478, fgfr3, hspa1b, krt17, ddb2, kit, cat.2, ccl5, hspa1l, sod2, ap3b1, myo5a, comt.2, ifng

Identifier: DOID:10123
Synonyms: Ito Syndrome; Pigmentation Disorder; Pigmentation Disorders; Schamberg's disease; Schamberg disease; Schambergs disease
Parent terms: is a skin disease; is a Pathologic Processes
Child terms with annotated genes: xeroderma pigmentosum (12); yellow nail syndrome (1); ADULT syndrome (1); dyschromatosis symmetrica hereditaria (1); dyschromatosis universalis hereditaria (2); Griscelli syndrome (5); inflammatory poikiloderma with hair abnormalities and acral keratoses (1); X-linked reticulate pigmentary disorder (1); terminal osseous dysplasia (1); Bloch-Sulzberger syndrome (2); Partington syndrome (1); neonatal jaundice (5); acanthosis nigricans (4); Cafe-au-Lait Spots (2); Hyperpigmentation (16); Waardenburg Syndrome Type 4 (3); Hypopigmentation (81)
